HOXA9 (Homo sapiens): relations recorded in MSigDB transcription factor motif sets

HOXA9 controls expression of ABCC6; ACAN; ACTN2; ADCY8; ADGRL2; ADNP; AMOT; ANKRD12; ANKS1B; AP3S1; ARF3; ARL4C; ARMCX4; ARPC5; ASXL1; ATG12; ATP13A4; ATP2B3; B3GAT3; BEND4; BUD31; CACNA1E; CACNB3; CCN4; CD79B.
HOXA9 controls expression of CDH13; CDK14; CDKN2C; CHN2; CHODL; CISH; CLPX; CNIH3; CNOT2; CNTNAP5; COPS3; CREB5; CRX; CSMD3; CYLD; DICER1; DMD; DNAJB7; DRD3; DSPP; E4F1; EBF2; EDN1; EIF4ENIF1; ELAVL4.
HOXA9 controls expression of ELF4; ESRRG; FAM91A1; FBXO32; FEZF2; FIGN; FLRT3; FOXB1; FRMD6; GATM; GBF1; GBX2; GCNT2; GNAO1; GNB1L; GNL2; GPR22; GRIA3; GRM8; HCFC2; HIPK1; HJV; HLX; HNF4G; HOXA11.
HOXA9 controls expression of HOXA3; HOXA6; HOXB7; HOXC12; HOXC4; HOXC5; HOXD9; HRK; HS3ST3A1; IGSF21; IL17A; IL19; INSM1; IRS1; IRX3; ITGB3BP; JARID2; KCNQ5; KCNV2; KDM6A; KIAA2013; KIF1B; KLF12; KLF14; KLHL1.
HOXA9 controls expression of KLHL4; KLRC2; KLRC3; KTN1; LHX9; LINC03124; LMO3; LONRF3; LPAR1; LUC7L3; MBNL1; MDK; MGAT4C; MRPS18B; MYO1C; NAP1L5; NCALD; NDST3; NEUROD4; NFATC4; NFIL3; NFKB2; NIPBL; NMNAT2; NMNAT3.
HOXA9 controls expression of NOG; NOVA1; NPVF; NR2F2; NRAP; NRAS; NRP1; ODF2; OLFM1; ONECUT2; OTOP2; OTP; OTX2; PATE2; PCSK2; PDGFC; PDLIM1; PHF20L1; PHOX2B; PIANP; PIK3CG; PIK3R1; PLEKHA6; PPP1R10; PRR11.
HOXA9 controls expression of PRRT1; PTH1R; RAB10; RASGRF1; RBBP8NL; RPLP0; RPP25; RTL10; SAMD11; SATB1; SCML1; SGIP1; SH2D1A; SIM1; SKA2; SKAP1; SLC44A1; SOST; SOX4; ST13P4; ST8SIA2; STEAP4; STRN; SYNPO2L; SYNPR.
HOXA9 controls expression of TAFA1; TAGLN3; TBL1X; TBR1; TCF3; TCF7L1; TFAP2A; TFAP4; TFDP2; TLE4; TNFRSF8; TPM2; TSHZ2; TTC12; TTF2; UBR1; UNC13B; UNC5C; UNC79; USH1G; USP32; UTY; VEGFD; WDR82; WNT6.
HOXA9 controls expression of ZBTB18; ZC3H18-AS1; ZFHX3; ZIC4; ZIC5; ZMYND8; ZNF362.
HOXA9 has its expression controlled by ARNT; CDC5L; CDX2; CEBPG; CUX1; E2F1; E4F1; FOXC1; FOXJ1; FOXJ2; FOXN1; FOXO4; GFI1; GTF2A1; GTF2A2; HNF4A; HOXA4; LEF1; MAX; MAZ; MEF2A; MYC; NF1; NKX2-1; PAX3.
HOXA9 has its expression controlled by PAX4; PAX8; POU1F1; POU6F1; PPARA; PRRX2; RUNX1; RXRA; SMAD4; SOX5; SP1; SPZ1; TFDP1; TP53.